# ALVOCIDIB

Organism: Homo sapiens
Source: Harmonizome dataset DGIdb Drug Targets 2026
Set type: drug
Association: protein-drug associations by data aggregation and curation
Measurement: association by data aggregation

Genes (15):
CDK10, SMARCB1, CDK9, CDK3, CDK7, CDK6, CDK4, CDKN2A, EML4, CDK1, CDK2, CCND1, CDK5, CDK8, ALK

Link: https://dgidb.org/results?searchType=drug&searchTerms=ALVOCIDIB
